Organism: Homo sapiens
Source: Enrichr library Rummagene signatures
Set type: gene sets mined from supplementary tables of open-access papers
Resource: https://rummagene.com/

Labelled down (31):
ABL1 BLM BTRC CASP3 CCN2 CDK4 CDKN2A CDKN2B CRBN DNMT1 EPHA4 FKBP1A FKBP1C FUS ITGAV ITPA MAP2 MPL NR2C1 PARP3 PKN1 PMS2 PTP4A3 PTPRB PXN
RPSA RPSA2 SHMT1 SRI UPP1 VEGFA

Gene set: PMC7667764-13058 2020 1359 MOESM5 ESM.xlsx-Drug Targets Down After siATF2-gene
Study: PMC7667764
